GO0001784 phosphotyrosine binding
Mus musculus, miEAA, miRWalk GO mature

microRNAs (13):
- mmu-miR-124-3p
- mmu-miR-136-5p
- mmu-miR-149-5p
- mmu-miR-15a-5p
- mmu-miR-17-5p
- mmu-miR-181a-5p
- mmu-miR-19b-3p
- mmu-miR-223-3p
- mmu-miR-301b-3p
- mmu-miR-30e-5p
- mmu-miR-340-5p
- mmu-miR-425-5p
- mmu-miR-758-3p
